Disease: spondylocostal dysostosis 1
Species: Mus musculus
Database: Alliance of Genome Resources disease annotations
Description: A spondylocostal dysostosis that has material basis in homozygous or compound heterozygous mutation in the DLL3 gene on chromosome 19q13.2.
Identifier: DOID:0112365
Synonyms: autosomal recessive spondylocostal dysostosis 1; costovertebral dysplasia; DLL3-related condition; DLL3-related disorder; Jarcho-Levin syndrome; SCDO1
Parent terms: is a syndrome; is a Spondylocostal Dysostosis, Autosomal Recessive; is a Multiple Abnormalities; is a Diaphragmatic Hernia
Evidence codes: IEA electronic annotation; TAS traceable author statement

Associated genes (1):
- Dll3 (delta like canonical Notch ligand 3): implicated, TAS (Dll3<tm1Rbe>) PMID:11923214 | implicated via orthology, IEA based on DLL3 (Hsa)
